# nucleotide biosynthetic process (GO:0009165)

Organism: Drosophila melanogaster
Source: FlyEnrichr library GO Biological Process 2018
Set type: genes annotated to a Gene Ontology biological process

Genes (14):
CG10738, CG2246, CG31183, CG3216, CG33958, CG34357, Gyc32E, Gyc76C, Prat, Prps, ras, RnrL, RnrS, rut
